Organism: Rattus norvegicus
Source: Gene Ontology annotations
Aspect: biological process
Evidence codes: IBA biological aspect of ancestor; IEA electronic annotation; ISO sequence orthology

Genes annotated directly (5):
- Cd27 (CD27 molecule): involved in, IEA; ISO
- Cd70 (Cd70 molecule): involved in, IBA; IEA; ISO
- Lck (LCK proto-oncogene, Src family tyrosine kinase): involved in, ISO
- Ptpn6 (protein tyrosine phosphatase, non-receptor type 6): involved in, ISO
- Traf2 (Tnf receptor-associated factor 2): involved in, IEA; ISO

GO term: CD27 signaling pathway
The series of molecular signals initiated by the binding of the cell surface receptor CD27 to its physiological ligand CD70, and ending with the regulation of a downstream cellular process, e.g. transcription.
Identifier: GO:0160162
Parent terms: is a cell surface receptor signaling pathway
